Organism: Gallus gallus
Source: Gene Ontology annotations
Aspect: cellular component
Evidence codes: IBA biological aspect of ancestor; IEA electronic annotation

Genes annotated directly (4):
- CHGA (chromogranin A): is active in, IBA
- CLU (clusterin): located in, IEA
- CTSL2 (cathepsin L2): located in, IEA
- DNM1 (dynamin 1): located in, IEA

Further genes annotated to more specific terms (8):
- ANXA7 (annexin A7)
- ATP8A1 (ATPase phospholipid transporting 8A1)
- CYB561 (cytochrome b561)
- DBH (dopamine beta-hydroxylase)
- DNAJC5 (DnaJ heat shock protein family (Hsp40) member C5)
- SLC17A9 (solute carrier family 17 member 9)
- SYT1 (synaptotagmin 1)
- SYT2 (synaptotagmin 2)

GO term: chromaffin granule
Specialized secretory vesicle found in the cells of adrenal glands and various other organs, which is concerned with the synthesis, storage, metabolism, and secretion of epinephrine and norepinephrine.
Identifier: GO:0042583
Parent terms: is a secretory granule
Child terms with annotated genes: chromaffin granule lumen (1); chromaffin granule membrane (8)
